ZNF462 (zinc finger protein 462)
Homo sapiens, ChEA3 tissue library, brain

Content: genes co-expressed with the factor in samples of this tissue

Co-expressed genes (300):
ACVR2B, SMARCC1, LRRN1, CHD7, RP11-241J12.1, OR13H1, TTC28, KDM1A, RP11-476J6.1, FAT1, CBX5, TRIM24, KDM5B, VANGL2, AFDN, PRKDC, IGF2BP1, ZNF608, CD24, MTRNR2L6, OR11M1P, BACH2, ODC1, PBX1, TET2,
TET1, ZBTB10, KAT6A, MIB1, IGF2BP3, SINHCAF, GLI3, IGF2BP2, ZSWIM6, VEZF1, RPS15A, IGF1R, NES, DICER1, RP1-154J13.3, ZNF618, FNBP1L, PBRM1, MED15P8, TNPO1, NONO, TUBB, RP13-619I2.2, RP11-475D10.5, G3BP1,
ARID1A, HMGA2, ALMS1, CHD4, RPL31P53, LCOR, AUTS2, PRPS1P1, FAT4, XPR1, GREB1L, SRGAP1, NEUROG2, QSER1, VCAN, FZD3, JARID2, EIF4EBP2, SKIL, MID1, PDE7A, CACHD1, HOXB3, N4BP2, H2BC5,
CTC-260E6.7, TNRC6B, TP53, HDAC2, H2BC15, MSH6, AKAP13, H2BC8, AGO2, OR5BH1P, ZNF516, CEMIP2, SYNE2, CCDC14, PHF6, ZNF738, ARL5B, DNMT3A, RPS11, XRCC5, HNRNPR, RP11-3L10.2, ZNF532, BCOR, DCC,
ZNF124, ZNF445, GJC1, KIAA1549, CECR2, RANP9, H3C2, DOCK7, NREP, PGAP1, ZNF431, DACH1, PRKX, KDM5A, ID4, FGD4, BX072566.1, TGFBR1, PAK2, CTC-550M4.1, FUBP1, H3C8, TFDP2, SDK2, ADGRL2,
TRIM71, RO60, SINHCAFP3, SFPQ, TEAD2, SET, MEIS2, CEP170, TMPO, EP300, ZNF8, RCN2, NHSL1, PHIP, NSD2, NEUROD4, AC062016.3, MEX3A, SMC3, RNASE8, H4C14, MKI67, H2AC8, TCF7L1, AGO1,
YTHDF2, NDNF, EPHA3, ZNF121, SLCO5A1, SBF2, RAD54L2, YBX1, CCNJ, OR9K2, CADM1, RFX7, SOX11, RP11-629O19.1, RP11-93O14.1, KIAA1958, PELI2, H3C11, RBMX, ZNF292, H3C6, LAMA1, SLC39A6, CDKAL1, LBR,
AC062016.2, H2BC12, EPHB2, PCDHA4, CHRNB4, RAI14, SEPTIN11, TRA2B, RP11-395I6.1, ARHGAP28, HNRNPH3, RFX3, ASXL3, RBM12, ZNF280C, DDX18, RPL5, SULT1C3, FDFT1, DCAF7, RP11-484L7.1, MTF2, SETBP1, BMPR1A, RP11-512N21.1,
ATAD2B, FADS1, HNRNPA1, ZBED4, RP11-113A11.3, PANK3, BAZ2B, F2R, DHX9, JPT1, ZBTB8B, BCL11B, ZNF609, HELB, SHROOM3, ASCC3, H4C5, NXN, ZFP42, XPNPEP3, TMEM97, TMEM169, H2BC11, LHX4, SCUBE1,
CBX1, H4C4, PRRC2C, HMGB3, ERVW-2, SFRP1, SMARCE1, AC011043.1, STMP1, ROBO1, MRPL42, ORC6, ANKRD50, ARL2BPP5, CRACD, LIN28B, HNRNPC, OR8A2P, RREB1, ZNF29P, EEF1A1, NMNAT1P5, USP6NL, CREB1, MARCKSL1P2,
ATG3P1, PTBP3, DEFA8P, CBX2, MTCO2P33, PCDH18, H2BC7, RP11-223J6.1, DRAXIN, ST8SIA2, SERBP1, SALL1, CYCSP19, H3C1, FER, SRSF10, RP11-29B11.5, PLEKHG2, PPP2R3A, H4C11, ZNF714, TTC17, OR56A7P, PHF21B, H4C2,
RCC2, RP5-1155K23.4, KMT2A, H2BC18, RP1-134O19.3, LMNB1, RP11-124L9.2, RP11-234P3.2, H3C7, ATP6V0A2, MEX3B, NIPBL, HNRNPU, TLE1, MDM4, RP11-463M14.1, CHD8, SDHCP1, DTX4, EPB41, KDM3B, PRTG, CTC-461H2.2, RNF19BPX, APEX1
